Organism: Sus scrofa
Source: Gene Ontology annotations
Aspect: biological process
Evidence codes: IBA biological aspect of ancestor; IEA electronic annotation

Genes annotated directly (2):
- FRRS1L (ferric chelate reductase 1 like): involved in, IEA; IBA
- FYN (FYN proto-oncogene, Src family tyrosine kinase): involved in, IEA

Further genes annotated to more specific terms (4):
- ADRB2 (adrenoceptor beta 2)
- EPHB2 (EPH receptor B2)
- FOLH1B (folate hydrolase 1B)
- PRNP (prion protein)

GO term: regulation of glutamate receptor signaling pathway
Any process that modulates the frequency, rate or extent of glutamate receptor signaling pathway.
Identifier: GO:1900449
Synonyms: regulation of glutamate signaling pathway; regulation of glutamate signalling pathway
Parent terms: is a regulation of signal transduction
Regulates: regulates glutamate receptor signaling pathway
Child terms with annotated genes: negative regulation of glutamate receptor signaling pathway (1); positive regulation of glutamate receptor signaling pathway (4)
